Organism: Homo sapiens
Source: Enrichr library BioPlex 2017
Set type: proteins that physically interact with the named protein or belong to its complex
Resource: http://bioplex.hms.harvard.edu/

Genes (21):
GDF5, BSDC1, HIGD1A, C9orf78, BRAP, RNF34, TTC4, ZIC1, SNCA, GLMP, PI4KA, ONECUT1, C1orf198, TBC1D22B, ACAD9, SH3GLB1, ADD2, WNK1, ROR1, RBM14-RBM4, RBM24

Gene list: SERPINB13
